Organism: Mus musculus
Source: TFLink, small- and large-scale evidence (part 4 of 4)

Targets, continued:
Serp2, Serpina3i, Serpinb6a, Serpinb6c, Serpinb9b, Serpinc1, Serpine1, Serpine2, Serping1, Serpinh1, Serpini1, Sertad1, Sertad2, Sertad3, Sertad4, Sertm1, Sesn1, Sesn2, Sesn3, Sestd1, Set, Setbp1, Setd1a, Setd1b, Setd2,
Setd3, Setd5, Setd6, Setd7, Setdb2, Setmar, Setx, Sez6, Sez6l, Sez6l2, Sf1, Sf3a1, Sf3a2, Sf3a3, Sf3b1, Sf3b2, Sf3b3, Sf3b4, Sf3b6, Sfi1, Sfmbt1, Sfmbt2, Sfpq, Sfr1, Sfrp1,
Sfrp2, Sfrp4, Sfswap, Sft2d1, Sft2d2, Sfxn1, Sfxn2, Sfxn3, Sfxn4, Sfxn5, Sgcb, Sgcd, Sgce, Sgcz, Sgf29, Sgip1, Sgk1, Sgk3, Sgms1, Sgms2, Sgo1, Sgo2, Sgo2b, Sgpl1, Sgpp1,
Sgpp2, Sgsh, Sgsm1, Sgsm2, Sgsm3, Sgta, Sgtb, Sh2b1, Sh2b2, Sh2b3, Sh2d3c, Sh2d4b, Sh2d5, Sh2d6, Sh3bgr, Sh3bgrl, Sh3bgrl2, Sh3bgrl3, Sh3bp1, Sh3bp2, Sh3bp4, Sh3bp5, Sh3bp5l, Sh3d19, Sh3gl1,
Sh3gl2, Sh3gl3, Sh3glb1, Sh3glb2, Sh3kbp1, Sh3pxd2a, Sh3pxd2b, Sh3rf1, Sh3rf2, Sh3rf3, Sh3tc1, Sh3tc2, Sh3yl1, Shank1, Shank2, Shank3, Sharpin, Shb, Shc1, Shc2, Shc4, Shcbp1, Shcbp1l, Shd, She,
Shf, Shfl, Shisa2, Shisa4, Shisa5, Shisa6, Shisa7, Shisa8, Shisa9, Shisal2a, Shkbp1, Shld1, Shld2, Shmt1, Shmt2, Shoc2, Shox2, Shpk, Shprh, Shq1, Shroom1, Shroom2, Shroom3, Siae, Siah1a,
Siah1b, Siah2, Sidt1, Sidt2, Sigirr, Sigmar1, Sik1, Sik2, Sik3, Sike1, Sil1, Sim1, Simc1, Sin3a, Sin3b, Sinhcaf, Sipa1, Sipa1l1, Sipa1l3, Sir2l1, Siral2, Sirpa, Sirt1, Sirt2, Sirt3,
Sirt4, Sirt6, Sirt7, Siva1, Six1, Six2, Six3, Six4, Six5, Six6, Ska1, Ska2, Ska3, Skap1, Skap2, Ski, Skic2, Skic3, Skic8, Skida1, Skil, Skor1, Skp1, Skp2, Sla,
Slain1, Slain2, Slbp, Slc10a3, Slc10a4, Slc10a7, Slc11a1, Slc11a2, Slc12a2, Slc12a4, Slc12a5, Slc12a6, Slc12a7, Slc12a8, Slc12a9, Slc13a2, Slc13a3, Slc13a5, Slc14a2, Slc15a2, Slc15a4, Slc15a5, Slc16a1, Slc16a11, Slc16a12,
Slc16a13, Slc16a14, Slc16a2, Slc16a3, Slc16a4, Slc16a5, Slc16a6, Slc16a9, Slc17a5, Slc17a6, Slc17a7, Slc17a9, Slc18a1, Slc18a2, Slc18a3, Slc18b1, Slc19a1, Slc19a2, Slc19a3, Slc1a1, Slc1a2, Slc1a3, Slc1a4, Slc1a5, Slc1a6,
Slc20a1, Slc20a2, Slc22a15, Slc22a17, Slc22a21, Slc22a23, Slc22a4, Slc22a5, Slc22a6, Slc23a1, Slc23a2, Slc23a4, Slc24a2, Slc24a3, Slc24a4, Slc24a5, Slc25a1, Slc25a10, Slc25a11, Slc25a12, Slc25a13, Slc25a14, Slc25a15, Slc25a16, Slc25a17,
Slc25a19, Slc25a2, Slc25a20, Slc25a22, Slc25a23, Slc25a25, Slc25a26, Slc25a27, Slc25a28, Slc25a29, Slc25a3, Slc25a30, Slc25a31, Slc25a32, Slc25a33, Slc25a35, Slc25a36, Slc25a38, Slc25a39, Slc25a4, Slc25a40, Slc25a42, Slc25a43, Slc25a44, Slc25a45,
Slc25a46, Slc25a48, Slc25a5, Slc25a51, Slc25a53, Slc26a11, Slc26a2, Slc26a5, Slc26a6, Slc26a8, Slc27a2, Slc27a3, Slc27a4, Slc27a6, Slc29a1, Slc29a2, Slc29a3, Slc29a4, Slc2a1, Slc2a3, Slc2a4, Slc2a6, Slc2a8, Slc30a1, Slc30a10,
Slc30a2, Slc30a3, Slc30a4, Slc30a5, Slc30a6, Slc30a7, Slc30a9, Slc31a1, Slc31a2, Slc33a1, Slc33a2, Slc34a2, Slc35a1, Slc35a2, Slc35a3, Slc35a4, Slc35a5, Slc35b1, Slc35b2, Slc35b3, Slc35b4, Slc35c1, Slc35d1, Slc35d2, Slc35d3,
Slc35e1, Slc35e2, Slc35e3, Slc35e4, Slc35f1, Slc35f2, Slc35f3, Slc35f5, Slc35f6, Slc35g1, Slc35g2, Slc35h1, Slc36a1, Slc36a4, Slc37a1, Slc37a2, Slc37a3, Slc37a4, Slc38a1, Slc38a10, Slc38a12, Slc38a2, Slc38a6, Slc38a7, Slc38a8,
Slc38a9, Slc39a1, Slc39a11, Slc39a13, Slc39a14, Slc39a2, Slc39a3, Slc39a4, Slc39a6, Slc39a7, Slc39a8, Slc39a9, Slc3a2, Slc40a1, Slc41a1, Slc41a2, Slc41a3, Slc43a1, Slc43a2, Slc43a3, Slc44a1, Slc44a2, Slc44a3, Slc45a3, Slc45a4,
Slc46a1, Slc46a3, Slc47a2, Slc48a1, Slc49a3, Slc49a4, Slc4a11, Slc4a1ap, Slc4a2, Slc4a3, Slc4a4, Slc4a5, Slc4a7, Slc4a8, Slc50a1, Slc51a, Slc52a2, Slc52a3, Slc5a1, Slc5a11, Slc5a3, Slc5a5, Slc5a6, Slc5a9, Slc60a1,
Slc60a2a, Slc60a2b, Slc60a2c, Slc61a1, Slc66a1, Slc66a2, Slc66a3, Slc67a2, Slc68a1, Slc68a2, Slc6a13, Slc6a16, Slc6a17, Slc6a2, Slc6a20a, Slc6a21, Slc6a3, Slc6a4, Slc6a6, Slc6a7, Slc6a8, Slc6a9, Slc71a2, Slc72a1, Slc75a1,
Slc7a1, Slc7a10, Slc7a11, Slc7a2, Slc7a3, Slc7a4, Slc7a5, Slc7a6, Slc7a6os, Slc7a7, Slc7a8, Slc7a9, Slc8a2, Slc8a3, Slc8b1, Slc9a1, Slc9a2, Slc9a3, Slc9a5, Slc9a6, Slc9a7, Slc9a8, Slc9b1, Slc9b2, Slc9d1,
Slco1a5, Slco2a1, Slco3a1, Slco4a1, Slco4c1, Slco5a1, Slf1, Slf2, Slfn5, Slfn8, Slfn9, Slirp, Slit1, Slit2, Slit3, Slitrk2, Slitrk3, Slitrk5, Slk, Slmap, Slpi, Sltm, Slu7, Slx1b, Slx4,
Slx4ip, Slx9, Smad1, Smad2, Smad3, Smad4, Smad5, Smad6, Smad7, Smad9, Smagp, Smap1, Smarca4, Smarca5, Smarcad1, Smarcal1, Smarcb1, Smarcc1, Smarcc2, Smarcd1, Smarcd2, Smarcd3, Smarce1, Smc1a, Smc1b,
Smc2, Smc3, Smc4, Smc5, Smc6, Smchd1, Smcr8, Smdt1, Smg1, Smg5, Smg6, Smg7, Smg8, Smg9, Smim1, Smim10l1, Smim10l2a, Smim11, Smim12, Smim13, Smim14, Smim17, Smim19, Smim20, Smim26,
Smim29, Smim3, Smim30, Smim33, Smim40, Smim45, Smim5, Smim7, Smim8, Smn1, Smndc1, Smo, Smoc1, Smoc2, Smox, Smpd1, Smpd2, Smpd3, Smpd4, Smpd5, Smpdl3b, Sms, Smtn, Smtnl2, Smu1,
Smurf1, Smurf2, Smyd2, Smyd3, Smyd4, Smyd5, Snai1, Snai2, Snai3, Snap23, Snap25, Snap29, Snap47, Snap91, Snapc1, Snapc2, Snapc3, Snapc4, Snapc5, Snapin, Snca, Sncaip, Sncb, Snd1, Sned1,
Snf8, Snhg11, Snhg16, Snip1, Snn, Snph, Snrk, Snrnp200, Snrnp25, Snrnp27, Snrnp35, Snrnp40, Snrnp48, Snrnp70, Snrpa, Snrpa1, Snrpb, Snrpb2, Snrpc, Snrpd1, Snrpd2, Snrpd3, Snrpe, Snrpf, Snrpg,
Snta1, Sntb1, Sntb2, Sntg1, Sntg2, Snu13, Snupn, Snw1, Snx1, Snx10, Snx11, Snx12, Snx13, Snx14, Snx15, Snx16, Snx17, Snx18, Snx19, Snx2, Snx21, Snx24, Snx25, Snx27, Snx29,
Snx3, Snx30, Snx31, Snx32, Snx33, Snx5, Snx6, Snx7, Snx8, Snx9, Soat1, Soat2, Sobp, Socs1, Socs2, Socs3, Socs4, Socs5, Socs6, Socs7, Sod1, Sod2, Sohlh2, Son, Sorbs2,
Sorcs1, Sorcs2, Sord, Sorl1, Sort1, Sos1, Sos2, Sowahb, Sowahc, Sowahd, Sox1, Sox11, Sox12, Sox13, Sox14, Sox15, Sox17, Sox21, Sox30, Sox4, Sox5, Sox6, Sox7, Sox8, Sox9,
Sp1, Sp100, Sp2, Sp3, Sp4, Sp5, Sp6, Spa17, Spaca1, Spaca6, Spaca9, Spag1, Spag16, Spag17, Spag4, Spag5, Spag6, Spag7, Spag9, Sparc, Spart, Spast, Spata1, Spata13, Spata17,
Spata2, Spata20, Spata22, Spata24, Spata2l, Spata3, Spata31, Spata31e2, Spata32, Spata33, Spata45, Spata46, Spata6, Spata6l, Spata7, Spats1, Spats2, Spats2l, Spc24, Spc25, Spcs1, Spcs2, Spcs3, Spdl1, Spdya,
Spdye4b, Specc1, Specc1l, Spef1, Spef1l, Spef2, Speg, Spesp1, Spg11, Spg21, Spg7, Sphk1, Sphk2, Sphkap, Spic, Spice1, Spidr, Spin1, Spin4, Spindoc, Spink10, Spink2, Spink8, Spint1, Spint2,
Spire2, Spmap2, Spmap2l, Spmip6, Spmip7, Spmip8, Spns1, Spns2, Spo11, Spock1, Spock3, Spop, Spopl, Spout1, Spp1, Sppl2a, Sppl2b, Sppl3, Spr, Spred1, Spred2, Spred3, Spring1, Sprn, Sprr3,
Sprtn, Spry1, Spry2, Spry4, Spryd3, Spryd4, Spryd7, Spsb1, Spsb2, Spsb3, Spsb4, Spta1, Sptan1, Sptb, Sptbn1, Sptbn4, Sptlc1, Sptlc2, Sptssa, Spty2d1, Sqle, Sqor, Sqstm1, Sra1, Srbd1,
Src, Srcap, Srcin1, Srd5a1, Srd5a3, Srebf1, Srebf2, Srek1ip1, Srf, Srfbp1, Srgap1, Srgap2, Srgap3, Sri, Srl, Srm, Srms, Srp14, Srp19, Srp68, Srp72, Srp9, Srpk1, Srpk2, Srpra,
Srprb, Srr, Srrd, Srrm1, Srrm2, Srrm3, Srrm4, Srrt, Srsf1, Srsf10, Srsf11, Srsf12, Srsf2, Srsf3, Srsf4, Srsf5, Srsf6, Srsf7, Srsf9, Srxn1, Ss18, Ss18l1, Ss18l2, Ssb, Ssbp1,
Ssbp2, Ssbp3, Ssbp4, Ssc4d, Ssh1, Ssh2, Ssh3, Ssmem1, Ssna1, Sspn, Sspo, Ssr1, Ssr2, Ssr3, Ssr4, Ssrp1, Sstr2, Sstr4, Ssu2, Ssu72, Ssx2ip, St13, St3gal2, St3gal3, St3gal4,
St3gal5, St3gal6, St6gal1, St6gal2, St6galnac2, St6galnac3, St6galnac4, St6galnac6, St7, St7l, St8sia1, St8sia3, St8sia4, St8sia6, Stab1, Stac, Stac3, Stag1, Stag2, Stag3, Stam, Stam2, Stambp, Stambpl1, Stard10,
Stard13, Stard3, Stard3nl, Stard4, Stard5, Stard6, Stard7, Stard9, Stat3, Stat5a, Stat5b, Stat6, Stau1, Stau2, Stbd1, Stc1, Stc2, Steap1, Steap2, Steap3, Steap4, Stil, Stim1, Stim2, Stimate,
Stip1, Stk10, Stk11, Stk11ip, Stk16, Stk17b, Stk24, Stk25, Stk26, Stk3, Stk31, Stk32a, Stk32c, Stk33, Stk35, Stk36, Stk38, Stk38l, Stk39, Stk4, Stk40, Stmn1, Stmn2, Stmnd1, Stn1,
Stom, Stoml1, Stoml2, Ston1, Stox1, Stpg1, Stpg2, Stpg4, Stra6, Stra6l, Stra8, Strada, Stradb, Strap, Strbp, Strip1, Strip2, Strn3, Strn4, Stt3a, Stt3b, Stub1, Stum, Stx11, Stx12,
Stx16, Stx17, Stx18, Stx1a, Stx1b, Stx2, Stx3, Stx4a, Stx5a, Stx6, Stx7, Stx8, Stxbp1, Stxbp2, Stxbp3, Stxbp4, Stxbp5, Stxbp5l, Stxbp6, Styk1, Styx, Styxl1, Styxl2, Sub1, Sucla2,
Suclg1, Suco, Suds3, Sufu, Sugct, Sugp1, Sugp2, Sugt1, Sulf1, Sulf2, Sult6b1, Sumf1, Sumf2, Sumo1, Sumo2, Sumo3, Sun1, Sun2, Suox, Supt16, Supt20, Supt3, Supt4a, Supt5, Supt6,
Supt7l, Supv3l1, Surf1, Surf2, Surf6, Susd1, Susd2, Susd3, Susd4, Susd6, Suv39h1, Suv39h2, Suz12, Sv2a, Sv2c, Svbp, Svil, Svip, Svop, Swap70, Swi5, Swsap1, Swt1, Syap1, Sybu,
Syce1, Syce2, Sycp1, Sycp2, Sycp3, Syde1, Syde2, Syf2, Syk, Sympk, Syn1, Syn2, Syn3, Sync, Syncrip, Syndig1, Syndig1l, Syne1, Syne2, Syne3, Syne4, Syngap1, Syngr1, Syngr2, Syngr3,
Syngr4, Synj1, Synj2, Synj2bp, Synm, Synpo, Synpo2, Synpr, Synrg, Syp, Sypl1, Sypl2, Sys1, Syt1, Syt11, Syt12, Syt14, Syt15, Syt16, Syt2, Syt3, Syt4, Syt5, Syt7, Syt9,
Sytl1, Syvn1, Szrd1, Szt2, Tab1, Tab2, Tab3, Tacc1, Tacc3, Taco1, Tada1, Tada2a, Tada2b, Tada3, Taf1, Taf10, Taf11, Taf12, Taf13, Taf15, Taf1a, Taf1b, Taf1c, Taf1d, Taf3,
Taf4, Taf4b, Taf5, Taf5l, Taf6, Taf6l, Taf7, Taf7l, Taf7l2, Taf8, Taf9, Taf9b, Tafa2, Tafa3, Tafa4, Tafa5, Tagln, Tagln2, Tagln3, Tal2, Taldo1, Tamm41, Tanc1, Tanc2, Tango2,
Tango6, Tank, Taok1, Taok2, Taok3, Tap1, Tap2, Tapbp, Tapt1, Tarbp2, Tardbp, Tars1, Tars2, Tars3, Tas1r1, Tasor, Tasor2, Tasp1, Tatdn1, Tatdn2, Tatdn3, Tax1bp1, Tax1bp3, Taz, Tbata,
Tbc1d1, Tbc1d10a, Tbc1d10b, Tbc1d10c, Tbc1d12, Tbc1d13, Tbc1d14, Tbc1d15, Tbc1d16, Tbc1d17, Tbc1d19, Tbc1d2, Tbc1d20, Tbc1d22a, Tbc1d23, Tbc1d24, Tbc1d25, Tbc1d2b, Tbc1d31, Tbc1d32, Tbc1d4, Tbc1d5, Tbc1d7, Tbc1d8, Tbc1d8b,
Tbc1d9, Tbc1d9b, Tbca, Tbcb, Tbcc, Tbccd1, Tbcd, Tbce, Tbcel, Tbck, Tbk1, Tbkbp1, Tbl1x, Tbl1xr1, Tbl2, Tbl3, Tbp, Tbpl1, Tbrg1, Tbrg4, Tbx15, Tbx18, Tbx2, Tbx20, Tbx3,
Tbx4, Tbx5, Tbx6, Tc2n, Tcaf1, Tcaf2, Tcaf3, Tcaim, Tcam1, Tcea1, Tcea2, Tcea3, Tceal8, Tceal9, Tceanc, Tceanc2, Tcerg1, Tcerg1l, Tcf12, Tcf15, Tcf19, Tcf24, Tcf25, Tcf3, Tcf4,
Tcf7, Tcf7l2, Tcfl5, Tchp, Tcirg1, Tcn2, Tcof1, Tcp1, Tcp11, Tcp11l1, Tcp11l2, Tcta, Tcte2, Tctn1, Tctn3, Tdg, Tdh, Tdp1, Tdp2, Tdrd1, Tdrd12, Tdrd3, Tdrd5, Tdrd7, Tdrkh,
Tdrp, Tead2, Tead3, Tec, Tecpr1, Tecpr2, Tecr, Tedc1, Tedc2, Teddm2, Tef, Tefm, Tekt1, Telo2, Ten1, Tenm1, Tenm2, Tenm3, Tenm4, Tent2, Tent4a, Tent4b, Tent5a, Tent5b, Tent5c,
Tent5d, Tep1, Tepsin, Terb1, Terb2, Terf1, Terf2, Terf2ip, Tes, Tesc, Tesk1, Tesk2, Tesmin, Tet1, Tet2, Tet3, Tex10, Tex11, Tex12, Tex13c2, Tex14, Tex15, Tex19.1, Tex19.2, Tex2,
Tex22, Tex261, Tex264, Tex29, Tex30, Tex54, Tex9, Tfam, Tfap2b, Tfap2c, Tfap4, Tfb1m, Tfb2m, Tfcp2, Tfcp2l1, Tfdp1, Tfdp2, Tfe3, Tfeb, Tfg, Tfip11, Tfpi, Tfpi2, Tfpt, Tfr2,
Tfrc, Tgds, Tgfa, Tgfb1, Tgfb1i1, Tgfb2, Tgfb3, Tgfbi, Tgfbr1, Tgfbr3, Tgfbr3l, Tgfbrap1, Tgif1, Tgif2, Tgm1, Tgm2, Tgm3, Tgoln1, Tgs1, Tgtp1, Tgtp2, Tha1, Thada, Thap1, Thap11,
Thap12, Thap2, Thap3, Thap4, Thap7, Thbs1, Thbs3, Thbs4, Them4, Them6, Them7, Thg1l, Thnsl1, Thoc1, Thoc2, Thoc2l, Thoc3, Thoc6, Thoc7, Thop1, Thpo, Thra, Thrap3, Thrb, Thsd1,
Thsd4, Thsd7a, Thsd7b, Thumpd1, Thumpd2, Thumpd3, Thy1, Thyn1, Tia1, Tial1, Tiam1, Tiam2, Ticam1, Ticam2, Ticrr, Tie1, Tifa, Tigar, Tigd2, Tigd3, Tigd5, Timcc, Timeless, Timm10, Timm10b,
Timm13, Timm17a, Timm17b, Timm21, Timm22, Timm23, Timm44, Timm50, Timm8a1, Timm8b, Timm9, Timmdc1, Timp1, Timp2, Timp3, Timp4, Tinagl1, Tinf2, Tiparp, Tipin, Tiprl, Tirap, Tjp1, Tjp2, Tk1,
Tk2, Tkt, Tlcd1, Tlcd2, Tlcd3a, Tlcd4, Tle1, Tle2, Tle3, Tle4, Tle5, Tle6, Tlk1, Tlk2, Tll1, Tll2, Tln1, Tln2, Tlnrd1, Tlr1, Tlr2, Tlr5, Tlx3, Tm2d1, Tm2d2,
Tm2d3, Tm4sf5, Tm6sf1, Tm6sf2, Tm7sf2, Tm7sf3, Tm9sf1, Tm9sf2, Tm9sf3, Tm9sf4, Tma16, Tma7, Tmbim1, Tmbim4, Tmbim6, Tmc6, Tmc7, Tmc8, Tmcc1, Tmcc2, Tmcc3, Tmco1, Tmco4, Tmco6, Tmed1,
Tmed10, Tmed2, Tmed3, Tmed4, Tmed5, Tmed6, Tmed7, Tmed8, Tmed9, Tmeff1, Tmeff2, Tmem101, Tmem106a, Tmem106b, Tmem106c, Tmem107, Tmem108, Tmem109, Tmem11, Tmem115, Tmem116, Tmem117, Tmem119, Tmem120a, Tmem120b,
Tmem121, Tmem121b, Tmem123, Tmem125, Tmem126a, Tmem126b, Tmem127, Tmem128, Tmem129, Tmem130, Tmem131, Tmem131l, Tmem132a, Tmem132b, Tmem132c, Tmem132d, Tmem132e, Tmem135, Tmem138, Tmem140, Tmem141, Tmem143, Tmem144, Tmem147, Tmem14a,
Tmem14c, Tmem150a, Tmem150c, Tmem151a, Tmem154, Tmem156, Tmem161a, Tmem161b, Tmem163, Tmem164, Tmem165, Tmem167, Tmem167b, Tmem168, Tmem169, Tmem170, Tmem170b, Tmem171, Tmem175, Tmem176a, Tmem176b, Tmem177, Tmem178, Tmem178b, Tmem179,
Tmem179b, Tmem18, Tmem183a, Tmem184a, Tmem184b, Tmem184c, Tmem185a, Tmem185b, Tmem186, Tmem19, Tmem191, Tmem192, Tmem196, Tmem198, Tmem198b, Tmem200a, Tmem200c, Tmem201, Tmem203, Tmem204, Tmem205, Tmem208, Tmem209, Tmem214, Tmem216,
Tmem217, Tmem218, Tmem219, Tmem220, Tmem221, Tmem222, Tmem223, Tmem229a, Tmem229b, Tmem230, Tmem231, Tmem232, Tmem234, Tmem235, Tmem237, Tmem238, Tmem240, Tmem242, Tmem243, Tmem245, Tmem248, Tmem25, Tmem256, Tmem258, Tmem259,
Tmem260, Tmem263, Tmem266, Tmem267, Tmem268, Tmem270, Tmem271rt, Tmem274, Tmem33, Tmem35b, Tmem37, Tmem38a, Tmem38b, Tmem39a, Tmem39b, Tmem40, Tmem41a, Tmem41b, Tmem42, Tmem43, Tmem44, Tmem45a, Tmem47, Tmem50b, Tmem51,
Tmem52, Tmem53, Tmem54, Tmem59, Tmem59l, Tmem60, Tmem62, Tmem63a, Tmem63b, Tmem63c, Tmem64, Tmem65, Tmem67, Tmem68, Tmem69, Tmem74b, Tmem79, Tmem80, Tmem81, Tmem82, Tmem86a, Tmem87a, Tmem87b, Tmem88, Tmem8b,
Tmem9, Tmem91, Tmem94, Tmem97, Tmem98, Tmem9b, Tmf1, Tmie, Tmod1, Tmod2, Tmod3, Tmod4, Tmpo, Tmppe, Tmprss12, Tmsb10, Tmsb4x, Tmt1a, Tmtc1, Tmtc2, Tmtc3, Tmtc4, Tmub1, Tmub2, Tmx1,
Tmx2, Tmx3, Tmx4, Tnc, Tnfaip1, Tnfaip2, Tnfaip3, Tnfaip6, Tnfaip8, Tnfaip8l1, Tnfaip8l3, Tnfrsf10b, Tnfrsf11a, Tnfrsf11b, Tnfrsf12a, Tnfrsf13c, Tnfrsf19, Tnfrsf1a, Tnfrsf1b, Tnfrsf21, Tnfrsf22, Tnfrsf23, Tnfrsf25, Tnfrsf8, Tnfrsf9,
Tnfsf11, Tnfsf12, Tnfsf13, Tnfsf9, Tnfsfm13, Tnik, Tnip1, Tnip2, Tnk1, Tnk2, Tnks, Tnks2, Tnnt1, Tnpo1, Tnpo2, Tnpo3, Tnrc18, Tnrc6a, Tnrc6b, Tnrc6c, Tns1, Tns2, Tns3, Tob1, Tob2,
Toe1, Togaram1, Tollip, Tom1, Tom1l1, Tom1l2, Tomm20, Tomm20l, Tomm22, Tomm34, Tomm40, Tomm40l, Tomm5, Tomm6, Tomm7, Tomm70a, Top1, Top1mt, Top2a, Top2b, Top3a, Top3b, Top6bl, Topaz1, Topbp1,
Topors, Tor1a, Tor1aip1, Tor1aip2, Tor1b, Tor3a, Tor4a, Tox, Tox2, Tox3, Tox4, Tpbg, Tpbgl, Tpcn1, Tpcn2, Tpd52, Tpd52l1, Tpd52l2, Tpgs1, Tpgs2, Tph2, Tpi1, Tpk1, Tpm1, Tpm2,
Tpm3, Tpm4, Tpmt, Tpp1, Tpp2, Tppp, Tppp3, Tpr, Tpra1, Tprg1l, Tprkb, Tprn, Tpst1, Tpst2, Tpt1, Tpx2, Tra2a, Tra2b, Trabd, Trabd2b, Tradd, Traf2, Traf3, Traf3ip2, Traf4,
Traf5, Traf6, Traf7, Trafd1, Traip, Traj15, Trak2, Tram1, Tram1l1, Tram2, Trank1, Trap1, Trap1a, Trappc1, Trappc10, Trappc11, Trappc12, Trappc13, Trappc14, Trappc2, Trappc2b, Trappc2l, Trappc3, Trappc3l, Trappc4,
Trappc6a, Trappc8, Trappc9, Trav12-2, Trav6-3, Trbv1, Trdj2, Trdmt1, Trdv2-1, Treml4, Trex1, Trf, Trgv3, Trh, Trhde, Triap1, Trib1, Trib2, Trib3, Trim11, Trim13, Trim14, Trim16, Trim17, Trim2,
Trim21, Trim23, Trim24, Trim25, Trim26, Trim27, Trim28, Trim3, Trim32, Trim34a, Trim35, Trim36, Trim37, Trim39, Trim41, Trim44, Trim45, Trim46, Trim52, Trim54, Trim56, Trim59, Trim6, Trim63, Trim65,
Trim67, Trim68, Trim7, Trim71, Trim72, Trim8, Trim9, Trio, Triobp, Trip10, Trip11, Trip12, Trip13, Trip4, Trip6, Triqk, Trir, Trit1, Trmo, Trmt1, Trmt10a, Trmt10b, Trmt10c, Trmt11, Trmt112,
Trmt13, Trmt1l, Trmt2a, Trmt2b, Trmt44, Trmt5, Trmt6, Trmt61a, Trmt9b, Trmu, Trnau1ap, Trnp1, Trnt1, Tro, Troap, Trp53, Trp53bp1, Trp53bp2, Trp53i11, Trp53i13, Trp53inp1, Trp53inp2, Trp53rka, Trp53rkb, Trp73,
Trpa1, Trpc1, Trpc3, Trpc4, Trpc4ap, Trpm1, Trpm2, Trpm3, Trpm4, Trpm6, Trpm7, Trpm8, Trps1, Trpv2, Trpv4, Trrap, Trub1, Trub2, Tsacc, Tsc1, Tsc2, Tsc22d1, Tsc22d2, Tsc22d4, Tsen15,
Tsen2, Tsen34, Tsen54, Tsfm, Tsg101, Tsga10, Tshr, Tshz2, Tshz3, Tsku, Tsn, Tsnax, Tsnaxip1, Tspan1, Tspan11, Tspan12, Tspan13, Tspan14, Tspan15, Tspan17, Tspan2, Tspan31, Tspan32, Tspan33, Tspan4,
Tspan5, Tspan6, Tspan9, Tspo, Tspoap1, Tspyl1, Tspyl2, Tspyl3, Tspyl4, Tsr1, Tsr3, Tssc4, Tssk3, Tssk6, Tst, Tstd1, Tstd2, Tstd3, Ttbk2, Ttc1, Ttc12, Ttc13, Ttc14, Ttc16, Ttc17,
Ttc19, Ttc21a, Ttc21b, Ttc22, Ttc23, Ttc23l, Ttc27, Ttc28, Ttc29, Ttc3, Ttc33, Ttc34, Ttc36, Ttc38, Ttc39a, Ttc39b, Ttc39d, Ttc4, Ttc41, Ttc5, Ttc7, Ttc7b, Ttc8, Ttc9, Ttc9b,
Ttc9c, Ttf1, Ttf2, Tti1, Tti2, Ttk, Ttl, Ttll1, Ttll10, Ttll11, Ttll12, Ttll13, Ttll3, Ttll4, Ttll5, Ttll6, Ttll7, Ttll9, Ttn, Ttpa, Ttpal, Ttyh1, Ttyh2, Ttyh3, Tuba1a,
Tuba1b, Tuba1c, Tuba3a, Tuba4a, Tuba8, Tubb2a, Tubb2b, Tubb4b, Tubb5, Tubb6, Tubd1, Tube1, Tubg1, Tubg2, Tubgcp2, Tubgcp3, Tubgcp4, Tubgcp5, Tubgcp6, Tufm, Tuft1, Tulp1, Tulp3, Tulp4, Tunar,
Tusc1, Tusc2, Tusc3, Tut1, Tut4, Tut7, Tvp23a, Tvp23b, Twf1, Twf2, Twist1, Twnk, Txlna, Txlnb, Txlng, Txn1, Txn2, Txndc11, Txndc12, Txndc15, Txndc16, Txndc17, Txndc5, Txndc9, Txnip,
Txnl1, Txnl4a, Txnl4b, Txnrd1, Txnrd2, Tyms, Tyro3, Tysnd1, Tyw1, Tyw2, Tyw3, Tyw5, Tzmp1, U2af1, U2af1l4, U2af2, U2surp, Uaca, Uap1, Uap1l1, Uba1, Uba2, Uba3, Uba5, Uba52,
Uba6, Uba7, Ubac1, Ubac2, Ubald1, Ubald2, Ubap1, Ubap2, Ubap2l, Ubash3a, Ubash3b, Ubb, Ubc, Ube2a, Ube2b, Ube2c, Ube2d1, Ube2d2a, Ube2d2b, Ube2d3, Ube2e1, Ube2e2, Ube2e3, Ube2f, Ube2g1,
Ube2g2, Ube2h, Ube2i, Ube2j1, Ube2j2, Ube2k, Ube2l3, Ube2l6, Ube2m, Ube2n, Ube2o, Ube2q1, Ube2q2, Ube2ql1, Ube2r2, Ube2s, Ube2t, Ube2v1, Ube2v2, Ube2w, Ube2z, Ube3a, Ube3b, Ube3c, Ube3d,
Ube4a, Ube4b, Ubfd1, Ubiad1, Ubl3, Ubl4a, Ubl5, Ubl7, Ublcp1, Ubn1, Ubn2, Ubox5, Ubp1, Ubqln1, Ubqln2, Ubqln4, Ubqln5, Ubr1, Ubr2, Ubr3, Ubr4, Ubr5, Ubr7, Ubtd1, Ubtd2,
Ubxn1, Ubxn10, Ubxn11, Ubxn2a, Ubxn2b, Ubxn4, Ubxn6, Ubxn7, Ubxn8, Uchl1, Uchl3, Uchl5, Uck1, Uck2, Uckl1, Ucn, Ucp1, Ucp2, Uevld, Ufc1, Ufd1, Ufl1, Ufm1, Ufsp1, Ufsp2,
Ugcg, Ugdh, Uggt1, Uggt2, Ugp2, Ugt8a, Uhmk1, Uhrf1, Uhrf2, Uimc1, Ulbp1, Ulbp3, Ulk1, Ulk2, Ulk3, Ulk4, Umad1, Umps, Unc119, Unc119b, Unc13a, Unc13b, Unc13d, Unc45a, Unc50,
Unc5a, Unc5b, Unc5c, Unc5cl, Unc5d, Unc79, Unc80, Ung, Unkl, Upf1, Upf2, Upf3a, Upf3b, Upk2, Upp1, Upp2, Uqcc1, Uqcc2, Uqcc3, Uqcc4, Uqcc5, Uqcc6, Uqcr10, Uqcr11, Uqcrb,
Uqcrc1, Uqcrc2, Uqcrfs1, Uqcrh, Uqcrq, Urah, Urb1, Urb2, Urgcp, Urm1, Urod, Uros, Usb1, Use1, Usf1, Usf2, Usf3, Ush1g, Uso1, Usp1, Usp10, Usp11, Usp12, Usp13, Usp14,
Usp15, Usp16, Usp19, Usp2, Usp20, Usp21, Usp22, Usp24, Usp25, Usp27x, Usp28, Usp29, Usp3, Usp30, Usp31, Usp32, Usp33, Usp34, Usp35, Usp36, Usp37, Usp38, Usp39, Usp4, Usp40,
Usp42, Usp43, Usp44, Usp45, Usp46, Usp47, Usp48, Usp49, Usp5, Usp53, Usp6nl, Usp8, Usp9x, Uspl1, Ust, Utf1, Utp11, Utp14a, Utp14b, Utp15, Utp18, Utp20, Utp23, Utp25, Utp3,
Utp4, Utp6, Uty, Uvrag, Uvssa, Uxs1, Uxt, Vac14, Vamp1, Vamp2, Vamp3, Vamp4, Vamp5, Vamp8, Vangl1, Vangl2, Vapa, Vars1, Vars2, Vash1, Vash2, Vasn, Vasp, Vat1, Vat1l,
Vav2, Vav3, Vax2, Vbp1, Vcan, Vcf1, Vcf2, Vcl, Vcp, Vcpip1, Vcpkmt, Vdac1, Vdac2, Vdac3, Vegfa, Vegfb, Vegfc, Vezf1, Vezt, Vgf, Vgll3, Vgll4, Vhl, Vill, Vim,
Vip, Vipas39, Vipr1, Vipr2, Virma, Vkorc1, Vkorc1l1, Vldlr, Vma12, Vma21, Vma22, Vmac, Vmn1r39, Vmn1r4, Vmn1r56, Vmn1r60, Vmn1r77, Vmp1, Vopp1, Vpreb1a, Vps11, Vps13a, Vps13b, Vps13c, Vps13d,
Vps16, Vps18, Vps25, Vps26a, Vps26b, Vps26c, Vps28, Vps29, Vps33a, Vps33b, Vps35, Vps35l, Vps36, Vps37a, Vps37b, Vps37c, Vps37d, Vps39, Vps41, Vps45, Vps4a, Vps4b, Vps50, Vps51, Vps52,
Vps53, Vps54, Vps72, Vps8, Vps9d1, Vrk1, Vrk2, Vrk3, Vrtn, Vsig10, Vsir, Vsnl1, Vstm2a, Vstm2b, Vstm2l, Vstm4, Vstm5, Vta1, Vti1a, Vti1b, Vwa2, Vwa3a, Vwa3b, Vwa5a, Vwa5b2,
Vwa8, Vwc2, Vwc2l, Vwce, Vwf, Wac, Wapl, Wars1, Wars2, Wasf1, Wasf2, Wasf3, Washc1, Washc2, Washc3, Washc4, Washc5, Wasl, Wbp1, Wbp11, Wbp1l, Wbp2, Wbp4, Wdcp, Wdfy1,
Wdfy2, Wdfy3, Wdhd1, Wdpcp, Wdr1, Wdr11, Wdr12, Wdr13, Wdr17, Wdr18, Wdr19, Wdr24, Wdr25, Wdr26, Wdr3, Wdr31, Wdr33, Wdr35, Wdr36, Wdr37, Wdr38, Wdr4, Wdr41, Wdr43, Wdr44,
Wdr45, Wdr45b, Wdr46, Wdr47, Wdr48, Wdr5, Wdr53, Wdr55, Wdr59, Wdr5b, Wdr6, Wdr64, Wdr7, Wdr70, Wdr73, Wdr74, Wdr75, Wdr76, Wdr77, Wdr81, Wdr82, Wdr83, Wdr83os, Wdr86, Wdr89,
Wdr90, Wdr91, Wdr93, Wdsub1, Wdtc1, Wee1, Wfdc10, Wfdc2, Wfdc3, Wfikkn1, Wfikkn2, Wfs1, Whamm, Whr1, Whrn, Wif1, Wipf1, Wipf2, Wipf3, Wipi1, Wipi2, Wiz, Wls, Wnk1, Wnk2,
Wnk4, Wnt11, Wnt2b, Wnt3, Wnt4, Wnt5a, Wnt5b, Wnt6, Wnt7a, Wnt7b, Wnt8a, Wnt9a, Wnt9b, Wrap53, Wrap73, Wrn, Wrnip1, Wsb1, Wsb2, Wscd1, Wscd2, Wtap, Wtip, Wwc1, Wwc2,
Wwox, Wwp1, Wwp2, Wwtr1, Xab2, Xaf1, Xbp1, Xiap, Xk, Xkr4, Xkr5, Xkr6, Xkr8, Xndc1, Xntrpc, Xpa, Xpc, Xpnpep1, Xpnpep3, Xpo1, Xpo4, Xpo5, Xpo6, Xpo7, Xpot,
Xpr1, Xrcc1, Xrcc2, Xrcc3, Xrcc4, Xrcc5, Xrcc6, Xrn1, Xrn2, Xrra1, Xtbd1, Xxylt1, Xylt1, Yae1d1, Yaf2, Yap1, Yars1, Yars2, Ybey, Ybx1, Ybx2, Ybx3, Ydjc, Yeats2, Yeats4,
Yes1, Yif1a, Yif1b, Yipf1, Yipf2, Yipf3, Yipf5, Yipf6, Yjefn3, Yju2, Yju2b, Ykt6, Ylpm1, Yme1l1, Yod1, Ypel1, Ypel2, Ypel3, Ypel4, Ypel5, Yrdc, Ythdc1, Ythdf1, Ythdf2, Ythdf3,
Ywhab, Ywhae, Ywhag, Ywhah, Ywhaq, Ywhaz, Yy1, Yy2, Zap70, Zbbx, Zbed3, Zbed4, Zbed6, Zbp1, Zbtb1, Zbtb10, Zbtb11, Zbtb12, Zbtb14, Zbtb16, Zbtb17, Zbtb18, Zbtb2, Zbtb20, Zbtb21,
Zbtb22, Zbtb24, Zbtb25, Zbtb26, Zbtb3, Zbtb33, Zbtb34, Zbtb35, Zbtb37, Zbtb38, Zbtb39, Zbtb4, Zbtb40, Zbtb41, Zbtb42, Zbtb43, Zbtb44, Zbtb45, Zbtb46, Zbtb47, Zbtb48, Zbtb49, Zbtb5, Zbtb6, Zbtb7a,
Zbtb7b, Zbtb7c, Zbtb8a, Zbtb8b, Zbtb8os, Zbtb9, Zc2hc1a, Zc2hc1c, Zc3h10, Zc3h11a, Zc3h12a, Zc3h12c, Zc3h12d, Zc3h13, Zc3h14, Zc3h15, Zc3h18, Zc3h3, Zc3h4, Zc3h6, Zc3h7a, Zc3h7b, Zc3hav1, Zc3hav1l, Zc3hc1,
Zc4h2, Zcchc10, Zcchc14, Zcchc17, Zcchc18, Zcchc2, Zcchc24, Zcchc3, Zcchc4, Zcchc7, Zcchc8, Zcchc9, Zcrb1, Zcwpw1, Zdbf2, Zdhhc1, Zdhhc12, Zdhhc13, Zdhhc14, Zdhhc15, Zdhhc16, Zdhhc17, Zdhhc18, Zdhhc19, Zdhhc2,
Zdhhc20, Zdhhc21, Zdhhc23, Zdhhc24, Zdhhc3, Zdhhc4, Zdhhc5, Zdhhc6, Zdhhc7, Zdhhc8, Zdhhc9, Zeb1, Zeb2, Zer1, Zfand1, Zfand2a, Zfand2b, Zfand3, Zfand4, Zfand5, Zfand6, Zfas1, Zfat, Zfc3h1, Zfhx2,
Zfhx3, Zfhx4, Zfp1003, Zfp1004, Zfp1005, Zfp1006, Zfp1007, Zfp1008, Zfp101, Zfp105, Zfp106, Zfp109, Zfp11, Zfp110, Zfp111, Zfp112, Zfp113, Zfp114, Zfp119a, Zfp119b, Zfp12, Zfp120, Zfp128, Zfp13, Zfp141,
Zfp142, Zfp143, Zfp146, Zfp148, Zfp157, Zfp160, Zfp169, Zfp174, Zfp180, Zfp182, Zfp184, Zfp185, Zfp189, Zfp2, Zfp202, Zfp207, Zfp212, Zfp213, Zfp217, Zfp219, Zfp229, Zfp235, Zfp236, Zfp239, Zfp24,
Zfp248, Zfp251, Zfp26, Zfp260, Zfp263, Zfp266, Zfp27, Zfp273, Zfp275, Zfp276, Zfp277, Zfp28, Zfp280b, Zfp280c, Zfp280d, Zfp281, Zfp282, Zfp286, Zfp287, Zfp292, Zfp296, Zfp3, Zfp30, Zfp300, Zfp316,
Zfp318, Zfp319, Zfp322a, Zfp324, Zfp326, Zfp329, Zfp334, Zfp335, Zfp341, Zfp345, Zfp346, Zfp35, Zfp354a, Zfp354b, Zfp354c, Zfp358, Zfp36, Zfp362, Zfp365, Zfp367, Zfp369, Zfp36l1, Zfp36l2, Zfp37, Zfp382,
Zfp383, Zfp384, Zfp385a, Zfp385b, Zfp385c, Zfp386, Zfp39, Zfp395, Zfp397, Zfp398, Zfp40, Zfp407, Zfp408, Zfp41, Zfp410, Zfp414, Zfp418, Zfp420, Zfp422, Zfp423, Zfp426, Zfp428, Zfp429, Zfp438, Zfp442,
Zfp444, Zfp446, Zfp451, Zfp455, Zfp456, Zfp457, Zfp458, Zfp459, Zfp46, Zfp462, Zfp467, Zfp472, Zfp473, Zfp493, Zfp507, Zfp51, Zfp511, Zfp512, Zfp512b, Zfp513, Zfp516, Zfp518a, Zfp521, Zfp523, Zfp524,
Zfp526, Zfp532, Zfp536, Zfp54, Zfp551, Zfp553, Zfp558, Zfp560, Zfp563, Zfp566, Zfp568, Zfp57, Zfp574, Zfp575, Zfp579, Zfp58, Zfp580, Zfp583, Zfp592, Zfp593, Zfp595, Zfp597, Zfp598, Zfp599, Zfp60,
Zfp605, Zfp606, Zfp607b, Zfp608, Zfp609, Zfp61, Zfp612, Zfp617, Zfp618, Zfp619, Zfp62, Zfp622, Zfp623, Zfp628, Zfp629, Zfp637, Zfp638, Zfp639, Zfp64, Zfp641, Zfp644, Zfp646, Zfp65, Zfp652, Zfp653,
Zfp655, Zfp658, Zfp661, Zfp664, Zfp667, Zfp668, Zfp672, Zfp677, Zfp68, Zfp687, Zfp688, Zfp689, Zfp69, Zfp691, Zfp692, Zfp696, Zfp697, Zfp7, Zfp703, Zfp704, Zfp706, Zfp707, Zfp708, Zfp709, Zfp710,
Zfp712, Zfp715, Zfp719, Zfp729a, Zfp729b, Zfp738, Zfp74, Zfp740, Zfp746, Zfp747, Zfp747l1, Zfp748, Zfp750, Zfp758, Zfp759, Zfp760, Zfp763, Zfp764, Zfp764l1, Zfp768, Zfp770, Zfp771, Zfp772, Zfp773, Zfp777,
Zfp784, Zfp786, Zfp787, Zfp788, Zfp790, Zfp791, Zfp799, Zfp800, Zfp804a, Zfp804b, Zfp808, Zfp809, Zfp81, Zfp810, Zfp811, Zfp819, Zfp82, Zfp820, Zfp821, Zfp825, Zfp827, Zfp830, Zfp839, Zfp84, Zfp846,
Zfp85, Zfp850, Zfp865, Zfp866, Zfp868, Zfp87, Zfp871, Zfp872, Zfp874b, Zfp879, Zfp882, Zfp9, Zfp90, Zfp91, Zfp93, Zfp932, Zfp933, Zfp935, Zfp936, Zfp937, Zfp938, Zfp94, Zfp940, Zfp941, Zfp942,
Zfp943, Zfp944, Zfp945, Zfp946, Zfp947, Zfp948, Zfp949, Zfp950, Zfp952, Zfp953, Zfp954, Zfp956, Zfp958, Zfp959, Zfp960, Zfp961, Zfp963, Zfp971, Zfp972, Zfp974, Zfp975, Zfp976, Zfp977, Zfp981, Zfp982,
Zfp985, Zfp988, Zfp989, Zfp990, Zfp994, Zfp995, Zfp998, Zfpl1, Zfpm1, Zfr, Zfr2, Zfx, Zfyve1, Zfyve16, Zfyve19, Zfyve21, Zfyve26, Zfyve27, Zfyve28, Zfyve9, Zglp1, Zgpat, Zgrf1, Zhx1, Zhx2,
Zhx3, Zic3, Zic4, Zic5, Zik1, Zim1, Zkscan1, Zkscan14, Zkscan17, Zkscan2, Zkscan3, Zkscan4, Zkscan5, Zkscan6, Zkscan8, Zmat1, Zmat2, Zmat3, Zmat4, Zmat5, Zmiz1, Zmiz2, Zmpste24, Zmym1, Zmym2,
Zmym3, Zmym4, Zmym5, Zmym6, Zmynd11, Zmynd12, Zmynd15, Zmynd19, Zmynd8, Znfx1, Zng1, Znhit1, Znhit2, Znhit3, Znhit6, Znrd2, Znrf1, Znrf2, Znrf3, Zp1, Zp3, Zpbp2, Zpr1, Zranb1, Zranb2,
Zranb3, Zrsr2, Zrsr2-ps1, Zscan10, Zscan12, Zscan2, Zscan20, Zscan21, Zscan22, Zscan26, Zscan29, Zswim1, Zswim2, Zswim3, Zswim4, Zswim5, Zswim6, Zswim7, Zswim8, Zswim9, Zup1, Zw10, Zwilch, Zwint, Zxdc,
Zyg11a, Zyg11b, Zyx, Zzef1, Zzz3

Transcription factor: Med12 (mediator complex subunit 12)
